# GOCC_CUL7_RING_UBIQUITIN_LIGASE_COMPLEX

Organism: Homo sapiens
Source: MSigDB 2026.2.Hs, GO cellular component

Cul7-RING ubiquitin ligase complex

Members (5):
FBXW8, CUL9, RBX1, SKP1, CUL7

Exact source: GO:0031467
